Organism: Pseudomonas aeruginosa PAO1
Source: Gene Ontology annotations
Aspect: cellular component
Evidence codes: EXP inferred from experiment; IBA biological aspect of ancestor; IDA direct assay; IEA electronic annotation; ISS sequence or structural similarity; NAS non-traceable author statement

Genes annotated directly (16):
- vreI (ECF sigma factor VreI): located in, NAS PMID:19730690
- PA2050 (RNA polymerase sigma factor): located in, NAS PMID:18086184
- PA2093 (RNA polymerase sigma factor): located in, NAS PMID:18086184
- PA2217 (aldehyde dehydrogenase): is active in, EXP PMID:24831290
- PA3899 (RNA polymerase sigma factor): located in, NAS PMID:18086184
- PA2215 (hypothetical protein): is active in, EXP PMID:24831290
- PA3410 (ECF subfamily sigma-70 factor): located in, NAS PMID:18086184
- PA1300 (ECF subfamily sigma-70 factor): located in, NAS PMID:18086184
- PA1363 (ECF subfamily sigma-70 factor): located in, NAS PMID:18086184
- pilA (type 4 fimbrial protein PilA): part of, IDA PMID:25049409
- PA2216 (hypothetical protein): is active in, EXP PMID:24831290
- foxI (ECF sigma factor FoxI): located in, NAS PMID:16484199
- PA4896 (RNA polymerase sigma factor): located in, NAS PMID:18086184
- PA0149 (ECF subfamily sigma-70 factor): located in, NAS PMID:18086184
- dut (deoxyuridine 5'-triphosphate nucleotidohydrolase): located in, ISS PMID:16858726
- femA (ferric-mycobactin receptor FemA): located in, NAS PMID:18086184

Genes annotated directly: is active in, IBA (547):
ackA, acnA, acpP, acsA1, acsB, adhC, adk, ahpC, alaS, algR, alr, ambB, amgR, amn, anr, ansA, apt, arcC, argG, argH, argS, aroC, aroE, aroK, aruC,
asd, aspA, aspP, betB, bfmR, bfrA, bfrB, bioD, bkdR, bolA, cbpA, cheY, cmk, copR, creB, cysE, cysS, dadX, dapA, dapB, dapE, dapF, dauR, davD, dbpA,
ddlA, dhcR, dht, dnaB, dnaK, dnaQ, dnr, dxs, edd, epd, era, eutB, fabA, fabB, fabD, fabF1, fabF2, fbp, fdhE, fdx, fleN, flgE, fmt, folA, folD,
folP, folX, frr, fruK, fur, fusA1, fusA2, galE, galU, gap, gcvH1, gcvH2, gcvP1, gcvP2, gcvT, gdhA, glcB, glgB, glgP, glk, glmM, glmS, glmU, glnE, glnK,
glnS, gloA1, gloA2, gltA, gltR, gltX, glyA1, glyA2, glyA3, glyS, gmk, gpsA, grpE, gshA, guaA, hemB, hemE, hfq, himA, himD, hisA, hisD, hisS, hscA, htpG,
ileS, ilvC, ilvD, ilvE, ilvH, infA, infB, infC, irlR, iscA, iscR, ispG, katE, kdpE, kdsA, kdsB, ksgA, leuB, leuS, ligA, lpxA, lpxD, lrp, lysC, lytB,
map, metE, metG, metH, metK, minC, minD, moaB1, moaB2, moaE, moeA1, moeA2, moeB, murA, murB, murE, mutS, nadA, nadC, nagZ, np20, nuh, nusA, nusB, osmC,
PA0006, PA0017, PA0022, PA0065, PA0128, PA0134, PA0142, PA0191, PA0214, PA0223, PA0236, PA0244, PA0254, PA0266, PA0267, PA0271, PA0275, PA0344, PA0354, PA0387, PA0405, PA0428, PA0449, PA0484, PA0496,
PA0529, PA0530, PA0531, PA0559, PA0608, PA0656, PA0665, PA0756, PA0775, PA0794, PA0832, PA0840, PA0848, PA0853, PA0877, PA0902, PA0916, PA0929, PA0957, PA1009, PA1015, PA1068, PA1103, PA1157, PA1192,
PA1204, PA1217, PA1221, PA1224, PA1225, PA1296, PA1345, PA1372, PA1405, PA1437, PA1469, PA1487, PA1521, PA1533, PA1574, PA1593, PA1618, PA1630, PA1678, PA1729, PA1742, PA1785, PA1830, PA1839, PA1842,
PA1869, PA1944, PA2010, PA2028, PA2043, PA2048, PA2082, PA2103, PA2105, PA2163, PA2165, PA2198, PA2229, PA2263, PA2268, PA2334, PA2412, PA2479, PA2483, PA2523, PA2529, PA2555, PA2564, PA2577, PA2580,
PA2582, PA2605, PA2609, PA2657, PA2680, PA2692, PA2693, PA2694, PA2748, PA2765, PA2795, PA2798, PA2803, PA2806, PA2822, PA2840, PA2871, PA2921, PA2959, PA2971, PA2974, PA2980, PA3004, PA3046, PA3077,
PA3088, PA3116, PA3123, PA3139, PA3172, PA3174, PA3199, PA3204, PA3208, PA3232, PA3327, PA3334, PA3373, PA3390, PA3433, PA3450, PA3460, PA3466, PA3471, PA3481, PA3499, PA3508, PA3516, PA3517, PA3529,
PA3564, PA3566, PA3615, PA3626, PA3628, PA3638, PA3685, PA3741, PA3778, PA3783, PA3799, PA3806, PA3808, PA3817, PA3896, PA3911, PA3919, PA3940, PA3950, PA3965, PA3980, PA3981, PA3998, PA4005, PA4030,
PA4032, PA4069, PA4093, PA4115, PA4157, PA4169, PA4171, PA4172, PA4173, PA4188, PA4336, PA4341, PA4381, PA4395, PA4434, PA4463, PA4473, PA4474, PA4508, PA4513, PA4543, PA4558, PA4564, PA4645, PA4724,
PA4746, PA4753, PA4773, PA4784, PA4796, PA4830, PA4880, PA4907, PA4923, PA4936, PA4968, PA4975, PA4983, PA4989, PA4992, PA5019, PA5106, PA5148, PA5149, PA5174, PA5176, PA5177, PA5198, PA5201, PA5225,
PA5227, PA5237, PA5275, PA5289, PA5339, PA5348, PA5357, PA5364, PA5371, PA5392, PA5439, PA5440, PA5492, PA5519, PA5567, pabC, panC, panD, parR, pcaR, pckA, pcnB, pdxB, pdxH, pdxJ,
pdxY, pepP, pfeR, pfpI, pgi, pgk, pgm, phhC, phnX, phoB, phoP, phzD1, phzD2, phzG1, phzG2, pilT, pmbA, pmpR, pmrA, pncB1, pncB2, ppa, ppc, ppgL, prfB,
prfC, prmA, proB, proS, pscL, purB, purC, purE, purH, purK, purM, purN, purT, purU1, purU2, pvdD, pvdF, pvdJ, pykA, pykF, pyrC, pyrF, pyrG, pyrH, qor,
rbfA, rbsK, recB, rep, rfaE, rhl, rhlG, ribA, ribB, ribC, ribE, rimM, rluA, rluC, rluD, rmlA, rmlC, rmlD, rnc, rnt, rpe, rpiA, rpsM, rpsT, rsmA,
rsmG, sahH, secB, selA, serS, slyD, smpB, speD, speE, sspB, sth, sucA, sucB, sucC, tadZ, tal, tesB, tgt, thiC, thiD, thiE, thrS, thyA, tktA, tmk,
tpiA, trmA, trmD, trpA, trpD, trpS, trxA, tsf, typA, tyrS1, tyrS2, upp, uppS, uvrA, uvrD, valS, vfr, waaC, waaF, xseB, xthA, zwf

Genes annotated directly: is active in, IBA | located in, IEA (19):
acnB, ahpF, ddlB, glpK, hupB, lysS, metF, morB, nusG, PA0733, PA1127, PA1334, PA1739, PA3579, PA3795, pnp, prlC, rnr, xenB

Genes annotated directly: located in, IEA (16):
- clpB (chaperone protein ClpB)
- cspA
- cspD (cold-shock protein CspD)
- efp (elongation factor P)
- iscS (cysteine desulfurase)
- PA0456 (cold-shock protein)
- PA0961 (cold-shock protein)
- PA1095 (B-type flagellar protein FliS)
- PA1096 (hypothetical protein)
- PA1159 (cold-shock protein)
- PA3179 (ribosomal large subunit pseudouridine synthase B)
- PA3567 (oxidoreductase)
- pilY1 (type 4 fimbrial biogenesis protein PilY1)
- prfA (peptide chain release factor 1)
- rho (transcription termination factor Rho)
- rpoC (DNA-directed RNA polymerase subunit beta')

Further genes annotated to more specific terms (64):
algU, clpX, eno, gidA, groEL, hslU, hslV, leuD, moaD, nrdA, nrdB, PA2606, PA2607, PA3446, PA3668, PA4671, rplA, rplB, rplC, rplD, rplE, rplF, rplI, rplJ, rplK,
rplL, rplM, rplN, rplO, rplP, rplQ, rplR, rplS, rplT, rplU, rplV, rplW, rplX, rpmA, rpmB, rpmC, rpmD, rpmF, rpmG, rpmI, rpmJ1, rpoB, rpoZ, rpsA, rpsB,
rpsC, rpsE, rpsF, rpsG, rpsH, rpsI, rpsK, rpsN, rpsO, rpsQ, rpsR, rpsS, thiI, trmU

GO term: cytosol
The part of the cytoplasm that does not contain organelles but which does contain other particulate matter, such as protein complexes.
Identifier: GO:0005829
Parent terms: is a cellular anatomical structure; part of cytoplasm
Child terms with annotated genes: phosphopyruvate hydratase complex (1); cytosolic DNA-directed RNA polymerase complex (3); ribonucleoside-diphosphate reductase complex (2); 3-isopropylmalate dehydratase complex (1); chaperonin ATPase complex (1); cytosolic ribosome (45); cytosolic proteasome complex (3); molybdopterin adenylyltransferase complex (1); FMN reductase complex (1); sulfurtransferase complex (7)
